AC004053.1
Homo sapiens, miEAA, NPInter mature

microRNAs (5):
hsa-miR-499a-3p, hsa-miR-10b-3p, hsa-miR-208a-3p, hsa-miR-208b-3p, hsa-miR-10a-3p
